positive regulation of translation in response to stress
Sus scrofa, Gene Ontology annotations

Any process that activates or increases the frequency, rate or extent of translation as a result of a stimulus indicating the organism is under stress.

Identifier: GO:0032056
Synonyms: up regulation of translation in response to stress; up-regulation of translation in response to stress; upregulation of translation in response to stress
Parent terms: is a regulation of translation in response to stress; is a positive regulation of translation
Child terms with annotated genes: positive regulation of translation in response to endoplasmic reticulum stress (4)
Aspect: biological process
Evidence codes: IEA electronic annotation

Genes annotated directly (1):
- A0A5G2R965: involved in, IEA

Further genes annotated to more specific terms (4):
- DNAJC3 (DnaJ heat shock protein family (Hsp40) member C3)
- EIF4G1 (eukaryotic translation initiation factor 4 gamma 1)
- DDX3X (DEAD-box helicase 3 X-linked)
- NCK1 (NCK adaptor protein 1)
